Relations of Homo sapiens FGR in curated interaction databases, through Pathway Commons

FGR interacts with ABI1 (IntAct) [PMID 20598684]; ACTB (IntAct/BioGRID) [PMID 31980649]; AIP (IntAct/BioGRID) [PMID 32707033]; ALOX5 (IntAct) [PMID 24860872]; ANXA5 (IntAct/BioGRID) [PMID 31980649]; APOD (IntAct/BioGRID) [PMID 32707033]; AR (IntAct/BioGRID) [PMID 24728074]; ARRB1 (HPRD) [PMID 10973280]; ATAD3A (IntAct/BioGRID) [PMID 31980649]; BAG2 (IntAct/BioGRID) [PMID 31980649]; CAD (IntAct/BioGRID) [PMID 31980649]; CAMK2B (IntAct/BioGRID) [PMID 32707033]; CBL (BioGRID/HPRD) [PMID 12435267]; CCR3 (BioGRID/HPRD) [PMID 10527858]; CCT2 (IntAct/BioGRID) [PMID 31980649]; CCT3 (IntAct/BioGRID) [PMID 31980649]; CCT4 (IntAct/BioGRID) [PMID 31980649]; CCT5 (IntAct/BioGRID) [PMID 31980649]; CCT6A (IntAct/BioGRID) [PMID 31980649]; CCT7 (IntAct/BioGRID) [PMID 31980649]; CCT8 (IntAct/BioGRID) [PMID 31980649]; CD24 (BioGRID/HPRD) [PMID 8753773]; CDC37 (IntAct/BioGRID) [PMID 31980649, 32707033]; CDK1 (IntAct/BioGRID) [PMID 31980649]; CDK14 (IntAct/BioGRID) [PMID 28514442, 33961781].
FGR interacts with CDK18 (BioGRID) [PMID 26186194, 28514442]; CDK4 (BioGRID) [PMID 33961781]; CDK9 (BioGRID) [PMID 26186194]; COPA (IntAct/BioGRID) [PMID 31980649]; CORO1C (IntAct/BioGRID) [PMID 31980649]; CPEB3 (BioGRID) [PMID 22711986]; CSK (HPRD) [PMID 7515063]; DAB2 (BioGRID/HPRD) [PMID 12473651]; DDB1 (IntAct) [PMID 31585087]; DOK1 (BioGRID/HPRD) [PMID 11071635, 22974441]; EFTUD2 (IntAct/BioGRID) [PMID 31980649]; EGFR (IntAct/BioGRID) [PMID 24658140, 25402006, 31980649]; ERBB2 (IntAct/BioGRID) [PMID 16273093, 22973453]; ERBB3 (BioGRID) [PMID 22973453]; ERBB4 (BioGRID) [PMID 22973453]; FASLG (BioGRID) [PMID 17164290]; FKBP5 (IntAct/BioGRID) [PMID 31980649]; FLT3 (BioGRID) [PMID 16684964]; FXR1 (IntAct/BioGRID) [PMID 31980649]; GSTO1 (IntAct/BioGRID) [PMID 31980649]; H2AZ1 (IntAct/BioGRID) [PMID 32707033]; HCLS1 (BioGRID/HPRD) [PMID 10066823]; HEXIM1 (BioGRID) [PMID 29845934]; HNRNPA2B1 (IntAct/BioGRID) [PMID 31980649]; HNRNPA3 (IntAct/BioGRID) [PMID 31980649].
FGR interacts with HNRNPC (IntAct/BioGRID) [PMID 31980649]; HNRNPCL1 (IntAct/BioGRID) [PMID 31980649]; HSP90AA1 (IntAct/DIP/BioGRID) [PMID 8043579, 22939624, 31980649]; HSP90AB1 (IntAct/BioGRID) [PMID 22939624, 31980649]; HSP90AB2P (IntAct/BioGRID) [PMID 31980649]; HSP90AB3P (IntAct/BioGRID) [PMID 31980649]; HSPB1 (IntAct/BioGRID) [PMID 31980649]; IKBKG (IntAct/BioGRID) [PMID 20098747, 23131831]; INPP5D (HPRD) [PMID 10229804]; KCNJ15 (IntAct) [PMID 31585087]; KHDRBS1 (BioGRID) [PMID 15190072, 22745667]; KIF14 (BioGRID) [PMID 31586073]; KIT (IntAct/BioGRID) [PMID 24728074]; LARP7 (BioGRID) [PMID 29845934]; LYN (IntAct/BioGRID) [PMID 31980649, 32707033, 34079125]; MET (IntAct/BioGRID) [PMID 24728074]; NR1I2 (IntAct/BioGRID) [PMID 21988832]; PGAM5 (IntAct/BioGRID) [PMID 31980649]; PLAUR (DIP) [PMID 9417082]; PRPS1 (IntAct/BioGRID) [PMID 31980649]; PRPS2 (IntAct/BioGRID) [PMID 31980649]; PRPSAP1 (IntAct/BioGRID) [PMID 31980649]; PTK2 (BioGRID/HPRD) [PMID 12387730]; QPCT (IntAct/BioGRID) [PMID 31980649]; RANBP10 (IntAct/BioGRID) [PMID 31980649].
FGR interacts with RIGI (BioGRID) [PMID 32513696]; RPL23 (IntAct/BioGRID) [PMID 31980649]; SH3KBP1 (BioGRID) [PMID 15707590]; SKAP2 (BioGRID) [PMID 29568343]; SLAMF1 (BioGRID/HPRD) [PMID 10229804]; SLC25A18 (IntAct/BioGRID) [PMID 31980649]; SLC25A22 (IntAct/BioGRID) [PMID 31980649]; SMURF1 (BioGRID) [PMID 20804422]; SNCA (HPRD) [PMID 12096713]; SRC (IntAct/BioGRID/HPRD) [PMID 12468645, 32707033]; STAT3 (BioGRID) [PMID 12244095, 21988832]; SYK (IntAct/BioGRID/HPRD) [PMID 11672534, 15536084]; TCP1 (IntAct/BioGRID) [PMID 31980649]; TIRAP (IntAct) [PMID 23023391]; TP53 (BioGRID) [PMID 22711986]; TPI1 (IntAct/BioGRID) [PMID 31980649]; VDR (HPRD) [PMID 15919723]; WAS (IntAct/BioGRID/HPRD) [PMID 7565724, 8805332, 8824280]; YES1 (IntAct/BioGRID) [PMID 28514442, 31980649, 33961781]; YWHAQ (HPRD) [PMID 10066823]; YY1 (IntAct) [PMID 9016636].